Gene list: u0126
Species: Homo sapiens
Database: Harmonizome dataset Phosphosite Textmining Biological Term Annotations
Set type: biological term
Association: protein-biological term associations by occurrence of biological term in abstracts of publications describing phosphosite on protein
Measurement: association by text-mining

Genes (84):
- MRTFA (myocardin related transcription factor A)
- PGR (progesterone receptor)
- MAPK14 (mitogen-activated protein kinase 14)
- EEF2 (eukaryotic translation elongation factor 2)
- RET (ret proto-oncogene)
- RPS6KB1 (ribosomal protein S6 kinase B1)
- NFATC4 (nuclear factor of activated T cells 4)
- STAT3 (signal transducer and activator of transcription 3)
- PXN (paxillin)
- KCND2 (potassium voltage-gated channel subfamily D member 2)
- EEF2K (eukaryotic elongation factor 2 kinase)
- SREBF2 (sterol regulatory element binding transcription factor 2)
- CDK2 (cyclin dependent kinase 2)
- MYL12B (myosin light chain 12B)
- ETS1 (ETS proto-oncogene 1, transcription factor)
- ALOX5 (arachidonate 5-lipoxygenase)
- MTOR (mechanistic target of rapamycin kinase)
- PRDX6 (peroxiredoxin 6)
- ATF2 (activating transcription factor 2)
- CALD1 (caldesmon 1)
- GJA1 (gap junction protein alpha 1)
- AKT1 (AKT serine/threonine kinase 1)
- RAF1 (Raf-1 proto-oncogene, serine/threonine kinase)
- DUSP16 (dual specificity phosphatase 16)
- STAT1 (signal transducer and activator of transcription 1)
- BRAF (B-Raf proto-oncogene, serine/threonine kinase)
- MAPK8 (mitogen-activated protein kinase 8)
- GATA4 (GATA binding protein 4)
- H2BC3 (H2B clustered histone 3)
- ATF1 (activating transcription factor 1)
- MAP2K1 (mitogen-activated protein kinase kinase 1)
- EGFR (epidermal growth factor receptor)
- ATM (ATM serine/threonine kinase)
- PRKAA1 (protein kinase AMP-activated catalytic subunit alpha 1)
- NOS3 (nitric oxide synthase 3)
- ESR1 (estrogen receptor 1)
- GORASP2 (golgi reassembly stacking protein 2)
- RELA (RELA proto-oncogene, NF-kB subunit)
- EIF4EBP1 (eukaryotic translation initiation factor 4E binding protein 1)
- MAPK3 (mitogen-activated protein kinase 3)
- SLC9A1 (solute carrier family 9 member A1)
- NFKBIA (NFKB inhibitor alpha)
- ARAF (A-Raf proto-oncogene, serine/threonine kinase)
- STMN1 (stathmin 1)
- DAZAP1 (DAZ associated protein 1)
- CREB1 (cAMP responsive element binding protein 1)
- RPS6 (ribosomal protein S6)
- CLDN16 (claudin 16)
- SYN1 (synapsin I)
- PDPK1 (3-phosphoinositide dependent protein kinase 1)
- RXRA (retinoid X receptor alpha)
- IL6ST (interleukin 6 cytokine family signal transducer)
- MBP (myelin basic protein)
- CEBPB (CCAAT enhancer binding protein beta)
- SRC (SRC proto-oncogene, non-receptor tyrosine kinase)
- RPS6KA1 (ribosomal protein S6 kinase A1)
- EIF4B (eukaryotic translation initiation factor 4B)
- GAB2 (GRB2 associated binding protein 2)
- PRKAA2 (protein kinase AMP-activated catalytic subunit alpha 2)
- JUN (Jun proto-oncogene, AP-1 transcription factor subunit)
- MAPK1 (mitogen-activated protein kinase 1)
- AKT2 (AKT serine/threonine kinase 2)
- ELK1 (ETS transcription factor ELK1)
- MDM2 (MDM2 proto-oncogene)
- MZF1 (myeloid zinc finger 1)
- CAV2 (caveolin 2)
- H2AX (H2A.X variant histone)
- TP53 (tumor protein p53)
- BAD (BCL2 associated agonist of cell death)
- SREBF1 (sterol regulatory element binding transcription factor 1)
- BCL2 (BCL2 apoptosis regulator)
- FLT3 (fms related receptor tyrosine kinase 3)
- H3C1 (H3 clustered histone 1)
- PRKCD (protein kinase C delta)
- RPS6KA5 (ribosomal protein S6 kinase A5)
- GSK3A (glycogen synthase kinase 3 alpha)
- GAB1 (GRB2 associated binding protein 1)
- MAP2K2 (mitogen-activated protein kinase kinase 2)
- PLA2G4A (phospholipase A2 group IVA)
- NTRK1 (neurotrophic receptor tyrosine kinase 1)
- PTK2 (protein tyrosine kinase 2)
- RPS6KB2 (ribosomal protein S6 kinase B2)
- GSK3B (glycogen synthase kinase 3 beta)
- NR1I3 (nuclear receptor subfamily 1 group I member 3)
